Adhesion G protein-coupled receptors, subfamily C (ADGRC)
Homo sapiens, HGNC gene groups

Identifier: HGNC group 913
Parent terms: subgroup of Adhesion G protein-coupled receptors (ADGR)

Members (3):
- CELSR3 (cadherin EGF LAG seven-pass G-type receptor 3)
- CELSR2 (cadherin EGF LAG seven-pass G-type receptor 2)
- CELSR1 (cadherin EGF LAG seven-pass G-type receptor 1)
